Disease: Atypical Inclusion-Body Disease
Species: Homo sapiens
Database: DisGeNET, curated associations
UMLS: C0751776
Class: Disease or Syndrome

Associated genes (17):
- CHD2 (chromodomain helicase DNA binding protein 2): score 0.30; CTD; 0 papers
- ATN1 (atrophin 1): score 0.30; CTD; 0 papers
- KCNC1 (potassium voltage-gated channel subfamily C member 1): score 0.30; CTD; 1 papers
- NEU1 (neuraminidase 1): score 0.30; CTD; 1 papers
- SERPINI1 (serpin family I member 1): score 0.30; CTD; 1 papers
- PRNP (prion protein (Kanno blood group)): score 0.30; CTD; 1 papers
- TSC1 (TSC complex subunit 1): score 0.30; CTD; 1 papers
- EPM2A (EPM2A glucan phosphatase, laforin): score 0.30; CTD; 1 papers
- GOSR2 (golgi SNAP receptor complex member 2): score 0.30; CTD; 0 papers
- CERS1 (ceramide synthase 1): score 0.30; CTD; 0 papers
- AFG3L2 (AFG3 like matrix AAA peptidase subunit 2): score 0.30; CTD; 1 papers
- SACS (sacsin molecular chaperone): score 0.30; CTD; 1 papers
- CLN6 (CLN6 transmembrane ER protein): score 0.30; CTD; 1 papers
- PRDM8 (PR/SET domain 8): score 0.30; CTD; 0 papers
- TBC1D24 (TBC1 domain family member 24): score 0.30; CTD; 1 papers
- LMNB2 (lamin B2): score 0.30; CTD; 0 papers
- NHLRC1 (NHL repeat containing E3 ubiquitin protein ligase 1): score 0.30; CTD; 1 papers
